GO term: positive regulation of iron-sulfur cluster assembly
Species: Canis lupus familiaris
Database: Gene Ontology annotations
Description: Any process that activates or increases the frequency, rate or extent of iron-sulfur cluster assembly.
Identifier: GO:1903331
Synonyms: positive regulation of iron-sulphur cluster assembly; up regulation of iron-sulfur cluster assembly; up regulation of iron-sulphur cluster assembly; up-regulation of iron-sulfur cluster assembly; up-regulation of iron-sulphur cluster assembly; upregulation of iron-sulfur cluster assembly
Parent terms: is a positive regulation of cellular component organization; is a regulation of iron-sulfur cluster assembly
Regulates: positively regulates iron-sulfur cluster assembly
Aspect: biological process
Evidence codes: IEA electronic annotation

Genes annotated directly (1):
- ABCB7 (ATP binding cassette subfamily B member 7): involved in, IEA
